Organism: Homo sapiens
Source: miEAA, NPInter mature

microRNAs (6):
hsa-miR-25-3p hsa-miR-4262 hsa-miR-488-3p hsa-miR-409-5p hsa-miR-181b-3p hsa-miR-299-3p

microRNA set: HMBS
